# PMC9381113-mcr-21-0477 Supplementary File 5 supps5.xlsx-Sheet1-VPRBP High AR Down

Organism: Homo sapiens
Source: Enrichr library Rummagene signatures
Set type: gene sets mined from supplementary tables of open-access papers
Resource: https://rummagene.com/

Labelled down (94):
- RNASE4 (ribonuclease A family member 4)
- HRAS (HRas proto-oncogene, GTPase)
- KRT18 (keratin 18)
- ATF4 (activating transcription factor 4)
- FAM174B (family with sequence similarity 174 member B)
- PLCB3 (phospholipase C beta 3)
- CDK11B (cyclin dependent kinase 11B)
- BABAM2 (BRISC and BRCA1 A complex member 2)
- GNAZ (G protein subunit alpha z)
- BANF1 (barrier to autointegration nuclear assembly factor 1)
- NR0B2 (nuclear receptor subfamily 0 group B member 2)
- FKBP4 (FKBP prolyl isomerase 4)
- DDTL (D-dopachrome tautomerase like)
- BAG1 (BAG cochaperone 1)
- SRP19 (signal recognition particle 19)
- SLC25A11 (solute carrier family 25 member 11)
- STXBP2 (syntaxin binding protein 2)
- CTDSP1 (CTD small phosphatase 1)
- GNL1 (G protein nucleolar 1)
- CATSPER2 (cation channel sperm associated 2)
- STUB1 (STIP1 homology and U-box containing protein 1)
- ARAF (A-Raf proto-oncogene, serine/threonine kinase)
- AZGP1 (alpha-2-glycoprotein 1, zinc-binding)
- HDAC7 (histone deacetylase 7)
- UBC (ubiquitin C)
- BAD (BCL2 associated agonist of cell death)
- ACAD10 (acyl-CoA dehydrogenase family member 10)
- PDGFA (platelet derived growth factor subunit A)
- POU2F1 (POU class 2 homeobox 1)
- PELP1 (proline, glutamate and leucine rich protein 1)
- DDT (D-dopachrome tautomerase)
- PKN1 (protein kinase N1)
- SHBG (sex hormone binding globulin)
- MMP13 (matrix metallopeptidase 13)
- CREB3L4 (cAMP responsive element binding protein 3 like 4)
- MAPK3 (mitogen-activated protein kinase 3)
- CDK11A (cyclin dependent kinase 11A)
- TNFRSF1A (TNF receptor superfamily member 1A)
- AHSG (alpha 2-HS glycoprotein)
- GSN (gelsolin)
- XRCC6 (X-ray repair cross complementing 6)
- CREB3L3 (cAMP responsive element binding protein 3 like 3)
- MAP2K2 (mitogen-activated protein kinase kinase 2)
- GTF2F1 (general transcription factor IIF subunit 1)
- RBPMS (RNA binding protein, mRNA processing factor)
- RRP12 (ribosomal RNA processing 12 homolog)
- PEX6 (peroxisomal biogenesis factor 6)
- XPA (XPA, DNA damage recognition and repair factor)
- TGFB1I1 (transforming growth factor beta 1 induced transcript 1)
- GNRH1 (gonadotropin releasing hormone 1)
- RAD9A (RAD9 checkpoint clamp component A)
- CMTM2 (CKLF like MARVEL transmembrane domain containing 2)
- CDKN1A (cyclin dependent kinase inhibitor 1A)
- RBM10 (RNA binding motif protein 10)
- KLK4 (kallikrein related peptidase 4)
- PARK7 (Parkinsonism associated deglycase)
- DBI (diazepam binding inhibitor, acyl-CoA binding protein)
- GNAI2 (G protein subunit alpha i2)
- CASP9 (caspase 9)
- SUMO1 (small ubiquitin like modifier 1)
- CARM1 (coactivator associated arginine methyltransferase 1)
- KLK1 (kallikrein 1)
- SCNN1A (sodium channel epithelial 1 subunit alpha)
- HSD17B14 (hydroxysteroid 17-beta dehydrogenase 14)
- MT1X (metallothionein 1X)
- DSTN (destrin, actin depolymerizing factor)
- GSTP1 (glutathione S-transferase pi 1)
- SPDEF (SAM pointed domain containing ETS transcription factor)
- SRF (serum response factor)
- SDF2 (stromal cell derived factor 2)
- PRDX1 (peroxiredoxin 1)
- ERBB2 (erb-b2 receptor tyrosine kinase 2)
- KRT8 (keratin 8)
- COASY (Coenzyme A synthase)
- DPH1 (diphthamide biosynthesis 1)
- CEBPA (CCAAT enhancer binding protein alpha)
- AP2M1 (adaptor related protein complex 2 subunit mu 1)
- EHMT2 (euchromatic histone lysine methyltransferase 2)
- MT2A (metallothionein 2A)
- ADRM1 (ADRM1 26S proteasome ubiquitin receptor)
- AKR1B1 (aldo-keto reductase family 1 member B)
- CREB3 (cAMP responsive element binding protein 3)
- IKBKG (inhibitor of nuclear factor kappa B kinase regulatory subunit gamma)
- PIN1 (peptidylprolyl cis/trans isomerase, NIMA-interacting 1)
- FXYD3 (FXYD domain containing ion transport regulator 3)
- ESRRA (estrogen related receptor alpha)
- DCTN3 (dynactin subunit 3)
- IFI35 (interferon induced protein 35)
- SDC4 (syndecan 4)
- CCND3 (cyclin D3)
- KRT19 (keratin 19)
- RXRB (retinoid X receptor beta)
- RAC1 (Rac family small GTPase 1)
- TESK1 (testis associated actin remodelling kinase 1)

Study: PMC9381113
